Disease: Friedreich ataxia 1
Species: Rattus norvegicus
Database: Rat Genome Database disease ontology annotations
Description: A Friedreich ataxia that has material basis in homozygous or compound heterozygous mutation in FXN on 9q21.1.
Identifier: DOID:0111218
Synonyms: FA1; FRDA; FRDA1; FXN-related disorder; FXN-RELATED DISORDERS
Parent terms: is a Friedreich ataxia
Evidence codes: ISO sequence orthology

Genes annotated directly (1):
- Fxn (frataxin): ISO from CTD; ISO from OMIM; ISO from ClinVar PMID:15936968
